# ST3GAL6-AS1 (ST3GAL6 antisense RNA 1)

Organism: Homo sapiens
Source: LncTarD

Positively regulated targets (1):
- ST3GAL6 (ST3 beta-galactoside alpha-2,3-sialyltransferase 6): Colorectal cancer, tumorigenesis(-);cell metastasis(-);cell proliferation(-);apoptosis process(+);TNM stage(-);PI3K/AKT signaling pathway(-); PMID 30613961

Negatively regulated targets (1):
- FOXO1 (forkhead box O1): Colorectal cancer, tumorigenesis(-);cell metastasis(-);cell proliferation(-);apoptosis process(+);TNM stage(-);PI3K/AKT signaling pathway(-); PMID 30613961
